Organism: Mus musculus (genes given as human orthologs)
Source: ChEA3, ENCODE ChIP-seq library
Content: genes bound by the factor in one ENCODE ChIP-seq experiment

Putative targets (332):
TNFAIP1, IL1B, H3C1, WNK4, ADGRF2P, NTNG2, UNC13A, GFPT1, RABEP2, PRX, IRF9, DAPK3, CRYZL1, EIF2AK1, MPPED1, CTDNEP1, IL4, SPATA16, METTL3, DIO3, ART4, SV2C, ACHE, SMIM1, HSPA1A,
HINT1, TTC34, MC1R, ITSN1, CALR, KRTAP10-10, LPIN1, SNORD37, STT3A, HTR4, HSCB, TUBG1, PNO1, NHLRC4, NPRL3, NPC2, PPP1R12C, CLTC, CSF2RB, TGFB1, NOCT, TMEM44, KCNE3, PAWR, CISH,
UBLCP1, IZUMO1, RAB8B, DUSP2, BCL2, GPX1, BCL2L13, IL2RB, DDX39A, MGAT4B, PI16, ATP1A3, ETNK2, FRRS1, NXPE4, ATP6V1H, SELPLG, RPL19, RRS1, IFNGR2, CEP55, SPTA1, SGF29, IFT20, FBXW11,
DVL2, GID4, DESI1, SNX9, SPINT4, PTPN7, TBKBP1, HMBOX1, PHYKPL, ATP8A1, SLC38A10, TMEM86B, IL13, TMOD3, CHST11, HMBS, LONP2, TSPOAP1, WSB1, PXN, FAM227B, KCTD14, KIF23, MOK, MED13L,
HASPIN, CCDC74A, EFTUD2, CDCA3, ZRSR2P1, AP1M1, DNAAF19, RMDN3, MBD1, ANKRD61, DLL4, ALYREF, FCMR, HMGB1, CATSPER1, GNA15, NSMAF, H4C1, EEF2, RPS29, DIO3OS, LAPTM5, RNF215, ACTN3, KEL,
DAGLA, LCN8, INTS9, SLC30A2, PGA5, ANAPC11, SAMSN1, RIPK2, RIPOR3, TMEM59L, PPP1R15A, FPGS, RPP25, OTOP3, ROM1, LSM4, SLC13A2, FBL, DNAAF10, GATA1, ACSL4, GAL3ST1, PXMP2, CCNT1, AKAP8,
RAB8A, CEACAM3, CTSE, TTC13, RETREG3, FECH, DEPDC1B, RBM39, CRYBB1, CIZ1, TXNIP, PARP16, GPR146, FCRLB, CEP68, TNFAIP2, KPTN, DIDO1, BZW2, ZDHHC24, NUAK2, STIL, SRGAP2, RGS13, JADE1,
EPOR, SLC43A3, NME6, PPOX, SLC25A23, SUPT7L, HSPA1L, DNAJB6, CCN2, ARL4C, UQCRQ, MICALL2, RETREG2, RPS6KL1, H1-1, NFIX, MIR1247, INKA1, TEFM, SCRT1, STK40, RASAL1, ARL4A, RBBP6, EIF3D,
SLC16A10, CNPPD1, TEF, ZSCAN10, E2F1, SNRPD3, ELP5, EML3, AGBL1, CRIP1, NCKAP5L, C2CD4D, UGGT1, BAZ1A, RSBN1L, NEAT1, RAC2, BRMS1L, HMGXB4, CACNG5, CLEC14A, EIF1, ARAP3, SLC10A1, THAP6,
NRROS, ANKMY2, TPH1, TSPYL3, GUCD1, MKNK2, TSLIG1, MAVS, ADHFE1, REC8, PTPRVP, SSPN, APBB1IP, IL9R, TRIM10, RABGEF1, POLE, SMAD5, CPOX, MTMR7, SPI1, OTOF, ATPAF2, PHF13, ELF5,
UAP1, MAPK6, ALPK3, PKD2L2, MTCH1, ADPGK, HIPK4, KIF2C, MYOG, ASIC4, GSE1, RALA, USP5, NXPE2, BTG2, VPS53, TAS1R2, CAB39, SLC4A1, ISCA2, ARV1, AK8, AMDHD2, LYL1, FAM117B,
MFSD1, PHETA2, PPP2R1B, LAMP1, CDK14, TACO1, USP48, ARSA, MRPL53, TREX1, AK1, CXCL14, PLEKHA4, PDCD4, GGA1, MFSD2B, STK11, PIK3R2, RPS26, GOT1, SLC4A1AP, CRB3, NLK, SHISA5, PIGQ,
F2, MVB12B, H4C12, RAPGEFL1, RNF182, SHISA4, CCRL2, GDF9, CHEK2, SLC30A10, SEMA6C, COMTD1, TLCD4, MRPS17, RBBP4, UGT1A1, ST6GALNAC1, MAPK15, ADGRE5, CORO7, TRIM58, SENP7, RBM27, TIRAP, TCF3,
MRPL15, PER2, XRCC6, TAB3, OBP2A, CRLF3, MIMS2

Experiment (factor, cell type, genome): GATA2 G1E MM9
